Organism: Homo sapiens
Source: Rat Genome Database disease ontology annotations
Evidence codes: IAGP association of genotype and phenotype

Genes annotated directly (1):
- HYAL2 (hyaluronidase 2): IAGP from ClinVar; IAGP from OMIM; IAGP from ClinVar PMID:25741868; 1 more

Disease: Muggenthaler-Chowdhury-Chioza syndrome
A syndrome characterized by craniofacial dysmorphism, most consistently hypertelorism and a broad flat nose, myopia, and variable additional features including congenital cardiac anomalies, orofacial clefting, and hearing loss that has material basis in homozygous or compound heterozygous mutation in the HYAL2 gene on chromosome 3p21.
Identifier: DOID:0070805
Synonyms: FRONTONASAL DYSPLASIA AND MYOPIA WITH OR WITHOUT CARDIAC MALFORMATION AND CLEFT LIP/PALATE; HYAL2-RELATED DISORDER; MCCS
Parent terms: is a autosomal recessive disease; is a syndrome
